Klhl42
Mus musculus, miEAA, miRTarBase mature

microRNAs (4):
mmu-miR-17-5p, mmu-miR-26a-5p, mmu-miR-34b-5p, mmu-miR-425-5p
